# toll-like receptor signaling pathway

Organism: Homo sapiens
Source: miEAA, miRPathDB GO Biological process mature

microRNAs (14):
- hsa-miR-29a-3p
- hsa-miR-451a
- hsa-miR-518c-3p
- hsa-miR-146a-5p
- hsa-miR-454-3p
- hsa-miR-148a-3p
- hsa-miR-301b-3p
- hsa-miR-130b-3p
- hsa-miR-29b-3p
- hsa-miR-518d-3p
- hsa-miR-130a-3p
- hsa-miR-4295
- hsa-miR-21-5p
- hsa-miR-3666
